Organism: Xenopus tropicalis
Source: Gene Ontology annotations
Aspect: biological process
Evidence codes: IBA biological aspect of ancestor; IEA electronic annotation

Genes annotated directly: acts upstream of or within, IEA (19):
- gar1 (GAR1 homolog, ribonucleoprotein)
- pno1 (partner of NOB1 homolog)
- rcl1 (RNA terminal phosphate cyclase-like 1)
- bms1
- wdr75 (WD repeat domain 75)
- mtg2 (mitochondrial ribosome-associated GTPase 2)
- bop1
- rpl7a (ribosomal protein L7a)
- nhp2 (NHP2 ribonucleoprotein)
- wdr12 (WD repeat domain 12)
- imp3 (IMP3, U3 small nucleolar ribonucleoprotein)
- noc4l (nucleolar complex associated 4 homolog)
- pes1
- krr1 (KRR1, small subunit (SSU) processome component, homolog)
- nop10 (NOP10 ribonucleoprotein)
- ddx47 (DEAD-box helicase 47)
- sbds
- gtpbp4 (GTP binding protein 4)
- rplp0 (ribosomal protein, large, P0)

Genes annotated directly: acts upstream of or within, IEA | involved in, IBA (4):
- cul4a (cullin 4A)
- cul4b (cullin 4B)
- naf1 (nuclear assembly factor 1 ribonucleoprotein)
- rbis

Genes annotated directly: involved in, IBA (4):
- ddx31 (DEAD-box helicase 31)
- grwd1 (glutamate-rich WD repeat containing 1)
- nvl (nuclear VCP like)
- urb2

Further genes annotated to more specific terms (183):
riok2, utp6, nsun6, ebna1bp2, utp25, rexo5, nat10, utp11, nol9, nom1, pwp1, ltv1, eif6, nip7, riok1, ybey, noc2l, pin4, LOC116406508, rpf1, rpusd2, rps19, rpl7l1, ddx21, wdr18,
rrp8, wdr36, nob1, brix1, eral1, rps14, utp3, ak6, urb1, esf1, znhit6, gtpbp10, mettl25b, rpf2, mphosph10, znf574, nop2, nop16, mrto4, XB5934250, afg2b, lsm6, nol11, ddx10, rps7,
mettl16, mak16, ddx1, ppan, gemin4, dcaf13, rps16, pih1d1, nup88, abt1, utp15, rps28, dimt1, tbl3, ngrn, eri3, LOC116408633, rps9, mterf4, wdr74, wdr3, bysl, exosc10, wdr43, trmt112,
nol10, pop5, wdr53, pih1d2, exosc8, rpl35, airim, rpusd1, rpl37, dis3, wdr46, heatr3, mettl15, sart1, dhx37, pwp2, rrp7a, las1l, eri2, ddx28, LOC100488585, LOC116408634, tsr3, rps3a, pdcd11,
kri1, rbfa, mdn1, rps21, rpusd4, mphosph6, rbm34, lsg1, exosc3, rrp15, efl1, lyar, utp18, rpl7, nmd3, ran, surf6, snu13, nol6, rps19bp1, tma16, mtg1, LOC101733645, npm1, imp4,
tsr2, nop14, ddx52, wdr55, nop53, pelp1, bud23, exosc9, mettl17, mrm2, afg2a, pop4, pak1ip1, exosc7, nsun5, pop7, utp14a, LOC116410964, utp4, rpp40, fcf1, slx9, rcc1l, riok3, rpl14,
drosha, rps13, xpo1, nsun3, rrp1b, rpsa, nop9, mettl5, exosc2, mtrex, fbl, sdad1, ngdn, fdxacb1, rsl24d1, srfbp1, mterf3, dkc1, eri1, ftsj3, tfb2m, tfb1m, zcchc4, rpl35a, emg1,
rps12, c1d, sde2, ddx18, nsa2, rps27l, znf622, rps27

GO term: ribosome biogenesis
A cellular process that results in the biosynthesis of constituent macromolecules, assembly, and arrangement of constituent parts of ribosome subunits; includes transport to the sites of protein synthesis.
Identifier: GO:0042254
Synonyms: ribosome biogenesis and assembly
Parent terms: is a ribonucleoprotein complex biogenesis
Child terms with annotated genes: ribosomal subunit export from nucleus (10); rRNA processing (150); ribosome assembly (25); ribosomal large subunit biogenesis (51); ribosomal small subunit biogenesis (65)
